GO term: syntaxin binding
Species: Aspergillus nidulans FGSC A4
Database: Gene Ontology annotations
Description: Binding to a syntaxin, a SNAP receptor involved in the docking of vesicles.
Identifier: GO:0019905
Parent terms: is a SNARE binding
Aspect: molecular function
Evidence codes: IBA biological aspect of ancestor

Genes annotated directly: enables, IBA (7):
- ANIA_04724 (Sec1 family protein)
- sly1 (syntaxin-binding protein)
- ANIA_04014 (protein vps52)
- ANIA_02419 (putative plasma membrane SNARE protein (Sec9))
- ANIA_08769 (SNAP receptor SNC2)
- ANIA_07993 (vacuolar protein sorting-associated protein 54)
- ANIA_04890 (putative SNARE-dependent exocytosis protein (Sro7))
